# multiple myeloma

Organism: Caenorhabditis elegans
Source: Alliance of Genome Resources disease annotations
Evidence codes: IEA electronic annotation

A myeloid neoplasm that is located in the plasma cells in bone marrow.

Associated genes (114):
- chil-18 (GH18 domain-containing protein): marker via orthology, IEA based on CHI3L1 (Hsa)
- cyp-34A5 (CYtochrome P450 family): implicated via orthology, IEA based on CYP2C19 (Hsa), CYP2D6 (Hsa)
- cyp-33C1 (CYtochrome P450 family): implicated via orthology, IEA based on CYP2C19 (Hsa), CYP2D6 (Hsa)
- wht-4 (ABC transporter domain-containing protein): implicated via orthology, IEA based on ABCG2 (Hsa)
- xpd-1 (General transcription and DNA repair factor IIH helicase subunit XPD): implicated via orthology, IEA based on ERCC2 (Hsa)
- gst-23 (Glutathione S-transferase): implicated via orthology, IEA based on GSTM1 (Hsa); IEA based on GSTP1 (Hsa), Gstm1 (Rno) | marker via orthology, IEA based on GSTP1 (Hsa)
- ZK1240.3 (RING-type domain-containing protein): implicated via orthology, IEA based on MEFV (Hsa)
- wht-2 (ABC transporter domain-containing protein): implicated via orthology, IEA based on ABCG2 (Hsa)
- F56A4.3 (GST N-terminal domain-containing protein): marker via orthology, IEA based on GSTP1 (Hsa) | implicated via orthology, IEA based on GSTP1 (Hsa)
- metr-1 (putative methionine synthase): implicated via orthology, IEA based on MTR (Hsa)
- maf-1 (Neural retina-specific leucine zipper protein): implicated via orthology, IEA based on Maf (Mmu)
- gpx-4 (Glutathione peroxidase): implicated via orthology, IEA based on GPX3 (Hsa)
- hxk-3 (Phosphotransferase): implicated via orthology, IEA based on HK1 (Hsa)
- cyp-33E1 (CYtochrome P450 family): implicated via orthology, IEA based on CYP2C19 (Hsa), CYP2D6 (Hsa)
- cyp-34A2 (CYtochrome P450 family): implicated via orthology, IEA based on CYP2C19 (Hsa), CYP2D6 (Hsa)
- cyp-33C6 (CYtochrome P450 family): implicated via orthology, IEA based on CYP2C19 (Hsa), CYP2D6 (Hsa)
- wht-1 (ABC transporter ATP-binding protein/permease wht-1): implicated via orthology, IEA based on ABCG2 (Hsa)
- glp-1 (glp-1/Notch intracellular domain): marker via orthology, IEA based on NOTCH2 (Hsa)
- wht-6 (ABC transporter domain-containing protein): implicated via orthology, IEA based on ABCG2 (Hsa)
- chil-8 (GH18 domain-containing protein): marker via orthology, IEA based on CHI3L1 (Hsa)
- tyms-1 (Thymidylate synthase): implicated via orthology, IEA based on TYMS (Hsa)
- ZK1240.1 (RING-type domain-containing protein): implicated via orthology, IEA based on MEFV (Hsa)
- gst-25 (Glutathione S-transferase): implicated via orthology, IEA based on GSTP1 (Hsa) | marker via orthology, IEA based on GSTP1 (Hsa)
- rcs-1 (RING-type domain-containing protein): implicated via orthology, IEA based on MEFV (Hsa)
- lin-12 (lin-12/Notch intracellular domain): marker via orthology, IEA based on NOTCH2 (Hsa)
- wht-8 (ABC transporter domain-containing protein): implicated via orthology, IEA based on ABCG2 (Hsa)
- C28G1.6 (RING-type domain-containing protein): implicated via orthology, IEA based on MEFV (Hsa)
- cyp-33C2 (CYtochrome P450 family): implicated via orthology, IEA based on CYP2C19 (Hsa), CYP2D6 (Hsa)
- ensh-1 (Fibrinogen C-terminal domain-containing protein): implicated via orthology, IEA based on FGG (Hsa)
- cyp-23A1 (CYtochrome P450 family): implicated via orthology, IEA based on CYP2C19 (Hsa), CYP2D6 (Hsa)
- cyp-14A2 (CYtochrome P450 family): implicated via orthology, IEA based on CYP2D6 (Hsa)
- chil-23 (GH18 domain-containing protein): marker via orthology, IEA based on CHI3L1 (Hsa)
- poml-2 (Arylesterase): implicated via orthology, IEA based on PON1 (Hsa) | marker via orthology, IEA based on PON1 (Hsa)
- Y45G12C.3 (GST N-terminal domain-containing protein): implicated via orthology, IEA based on GSTP1 (Hsa) | marker via orthology, IEA based on GSTP1 (Hsa)
- cyp-33A1 (CYtochrome P450 family): implicated via orthology, IEA based on CYP2C19 (Hsa), CYP2D6 (Hsa)
- sli-1 (E3 ubiquitin-protein ligase CBL): marker via orthology, IEA based on CBL (Hsa)
- lig-4 (DNA ligase IV): implicated via orthology, IEA based on LIG4 (Hsa)
- gad-3 (putative aldehyde oxidase gad-3): marker via orthology, IEA based on XDH (Hsa)
- cyp-33C8 (CYtochrome P450 family): implicated via orthology, IEA based on CYP2C19 (Hsa), CYP2D6 (Hsa)
- cyp-34A1 (CYtochrome P450 family): implicated via orthology, IEA based on CYP2C19 (Hsa), CYP2D6 (Hsa)
- cyp-34A8 (CYtochrome P450 family): implicated via orthology, IEA based on CYP2C19 (Hsa), CYP2D6 (Hsa)
- cyp-33D1 (CYtochrome P450 family): implicated via orthology, IEA based on CYP2C19 (Hsa), CYP2D6 (Hsa)
- ZK1240.2 (RING-type domain-containing protein): implicated via orthology, IEA based on MEFV (Hsa)
- cyp-35A3 (CYtochrome P450 family): implicated via orthology, IEA based on CYP2C19 (Hsa), CYP2D6 (Hsa)
- cyp-14A3 (CYtochrome P450 family): implicated via orthology, IEA based on CYP2D6 (Hsa)
- exos-2 (Exosome complex component RRP4 homolog): implicated via orthology, IEA based on RRP4 (Sce)
- cht-1 (putative endochitinase): marker via orthology, IEA based on CHI3L1 (Hsa)
- cyp-34A9 (CYtochrome P450 family): implicated via orthology, IEA based on CYP2C19 (Hsa), CYP2D6 (Hsa)
- gst-10 (Glutathione S-transferase P 10;glutathione transferase): implicated via orthology, IEA based on GSTM1 (Hsa); IEA based on GSTP1 (Hsa), Gstm1 (Rno) | marker via orthology, IEA based on GSTP1 (Hsa)
- cyp-33C11 (CYtochrome P450 family): implicated via orthology, IEA based on CYP2C19 (Hsa), CYP2D6 (Hsa)
- cec-1 (Chromo domain-containing protein cec-1): implicated via orthology, IEA based on CBX7 (Hsa)
- sod-3 (Superoxide dismutase): implicated via orthology, IEA based on SOD2 (Hsa)
- cyp-33D3 (CYtochrome P450 family): implicated via orthology, IEA based on CYP2C19 (Hsa), CYP2D6 (Hsa)
- cyp-35A5 (CYtochrome P450 family): implicated via orthology, IEA based on CYP2C19 (Hsa), CYP2D6 (Hsa)
- cyp-34A6 (CYtochrome P450 family): implicated via orthology, IEA based on CYP2C19 (Hsa), CYP2D6 (Hsa)
- gpx-3 (Glutathione peroxidase 3): implicated via orthology, IEA based on GPX1 (Hsa); IEA based on GPX3 (Hsa)
- dis-3 (putative exosome complex exonuclease RRP44): implicated via orthology, IEA based on DIS3 (Sce), Dis3 (Dme)
- ercc-1 (ERCC1-like central domain-containing protein): implicated via orthology, IEA based on ERCC1 (Hsa)
- npp-9 (Nuclear Pore complex Protein): marker via orthology, IEA based on RANBP2 (Hsa)
- cyd-1 (G1/S-specific cyclin-D): marker via orthology, IEA based on CCND1 (Hsa), CCND2 (Hsa), CCND3 (Hsa) | implicated via orthology, IEA based on CCND1 (Hsa)
- cku-80 (ATP-dependent DNA helicase II subunit 2;Ku C-terminal domain-containing protein;Ku_PK_bind domain-containing protein): implicated via orthology, IEA based on XRCC5 (Hsa)
- poml-4 (Arylesterase): marker via orthology, IEA based on PON1 (Hsa) | implicated via orthology, IEA based on PON1 (Hsa)
- sod-2 (Superoxide dismutase): implicated via orthology, IEA based on SOD2 (Hsa)
- gst-1 (Glutathione S-transferase P): marker via orthology, IEA based on GSTP1 (Hsa) | implicated via orthology, IEA based on GSTP1 (Hsa)
- chil-2 (GH18 domain-containing protein): marker via orthology, IEA based on CHI3L1 (Hsa)
- mthf-1 (putative methylenetetrahydrofolate reductase (NADPH)): implicated via orthology, IEA based on MTHFR (Hsa)
- cyp-35B2 (CYtochrome P450 family): implicated via orthology, IEA based on CYP2C19 (Hsa), CYP2D6 (Hsa)
- cyp-35A4 (CYtochrome P450 family): implicated via orthology, IEA based on CYP2C19 (Hsa), CYP2D6 (Hsa)
- cyp-35B1 (CYtochrome P450 family): implicated via orthology, IEA based on CYP2C19 (Hsa), CYP2D6 (Hsa)
- F11E6.8 (Protein kinase domain-containing protein;Serine-threonine/tyrosine-protein kinase catalytic domain-containing protein): implicated via orthology, IEA based on MET (Hsa)
- chil-15 (GH18 domain-containing protein): marker via orthology, IEA based on CHI3L1 (Hsa)
- cyp-35A1 (CYtochrome P450 family): implicated via orthology, IEA based on CYP2C19 (Hsa), CYP2D6 (Hsa)
- cyp-33C5 (CYtochrome P450 family): implicated via orthology, IEA based on CYP2C19 (Hsa), CYP2D6 (Hsa)
- cyp-34A10 (CYtochrome P450 family): implicated via orthology, IEA based on CYP2C19 (Hsa), CYP2D6 (Hsa)
- nono-1 (NOPS domain-containing protein;RRM domain-containing protein): marker via orthology, IEA based on NONO (Hsa)
- hxk-2 (Phosphotransferase): implicated via orthology, IEA based on HK1 (Hsa)
- cyp-33B1 (CYtochrome P450 family): implicated via orthology, IEA based on CYP2C19 (Hsa), CYP2D6 (Hsa)
- dach-1 (CYtochrome P450 family): implicated via orthology, IEA based on CYP2C19 (Hsa), CYP2D6 (Hsa)
- mec-6 (Mechanosensory abnormality protein 6): implicated via orthology, IEA based on PON1 (Hsa) | marker via orthology, IEA based on PON1 (Hsa)
- cyp-36A1 (putative cytochrome P450 CYP36A1): implicated via orthology, IEA based on CYP2C19 (Hsa), CYP2D6 (Hsa)
- F56A4.4 (GST N-terminal domain-containing protein): implicated via orthology, IEA based on GSTP1 (Hsa) | marker via orthology, IEA based on GSTP1 (Hsa)
- C45B11.6 (Epoxide hydrolase): implicated via orthology, IEA based on EPHX1 (Hsa)
- chil-13 (GH18 domain-containing protein): marker via orthology, IEA based on CHI3L1 (Hsa)
- gst-41 (glutathione transferase): marker via orthology, IEA based on GSTP1 (Hsa) | implicated via orthology, IEA based on GSTP1 (Hsa)
- cyp-33E2 (CYtochrome P450 family): implicated via orthology, IEA based on CYP2C19 (Hsa), CYP2D6 (Hsa)
- cyp-35A2 (CYtochrome P450 family): implicated via orthology, IEA based on CYP2C19 (Hsa), CYP2D6 (Hsa)
- cyp-35C1 (CYtochrome P450 family): implicated via orthology, IEA based on CYP2C19 (Hsa), CYP2D6 (Hsa)
- poml-3 (SMP-30/Gluconolactonase/LRE-like region domain-containing protein): implicated via orthology, IEA based on PON1 (Hsa) | marker via orthology, IEA based on PON1 (Hsa)
- cyp-34A7 (CYtochrome P450 family): implicated via orthology, IEA based on CYP2C19 (Hsa), CYP2D6 (Hsa)
- cyp-33C12 (CYtochrome P450 family): implicated via orthology, IEA based on CYP2C19 (Hsa)
- chil-24 (GH18 domain-containing protein): marker via orthology, IEA based on CHI3L1 (Hsa)
- cyp-33C9 (CYtochrome P450 family): implicated via orthology, IEA based on CYP2C19 (Hsa), CYP2D6 (Hsa)
- trt-1 (Telomerase reverse transcriptase): marker via orthology, IEA based on TERT (Hsa)
- chil-11 (GH18 domain-containing protein): marker via orthology, IEA based on CHI3L1 (Hsa)
- wht-5 (ABC transporter domain-containing protein): implicated via orthology, IEA based on ABCG2 (Hsa)
- chil-17 (GH18 domain-containing protein): marker via orthology, IEA based on CHI3L1 (Hsa)
- cyp-35D1 (putative cytochrome P450 cyp-35D1): implicated via orthology, IEA based on CYP2C19 (Hsa), CYP2D6 (Hsa)
- gpx-5 (Glutathione peroxidase): implicated via orthology, IEA based on GPX3 (Hsa)
- mtrr-1 (Methionine synthase reductase): implicated via orthology, IEA based on MTRR (Hsa)
- cyp-14A5 (CYtochrome P450 family): implicated via orthology, IEA based on CYP2D6 (Hsa)
- let-60 (Ras protein let-60): implicated via orthology, IEA based on KRAS (Hsa), NRAS (Hsa)
- cyp-33C4 (CYtochrome P450 family): implicated via orthology, IEA based on CYP2C19 (Hsa), CYP2D6 (Hsa)
- W01A11.1 (Epoxide hydrolase;Microsomal epoxide hydrolase): implicated via orthology, IEA based on EPHX1 (Hsa)
- cyp-33C7 (CYtochrome P450 family): implicated via orthology, IEA based on CYP2C19 (Hsa), CYP2D6 (Hsa)
- cyp-35B3 (CYtochrome P450 family): implicated via orthology, IEA based on CYP2C19 (Hsa), CYP2D6 (Hsa)
- sax-3 (Protein sax-3): implicated via orthology, IEA based on ROBO1 (Hsa)
- nhl-2 (B box-type domain-containing protein): marker via orthology, IEA based on PML (Hsa)
- ZK1240.9 (RING-type domain-containing protein): implicated via orthology, IEA based on MEFV (Hsa)
- cyp-33C3 (CYtochrome P450 family): implicated via orthology, IEA based on CYP2C19 (Hsa), CYP2D6 (Hsa)
- ost-1 (Kazal-like domain-containing protein;SPARC): implicated via orthology, IEA based on SPARC (Hsa)
- F43C11.8 (RING-type domain-containing protein): implicated via orthology, IEA based on MEFV (Hsa)
- acn-1 (Inactive angiotensin-converting enzyme-related protein): implicated via orthology, IEA based on ACE (Hsa)
- F15E6.6 (Xanthine dehydrogenase): marker via orthology, IEA based on XDH (Hsa)
- xdh-1 (xanthine dehydrogenase): marker via orthology, IEA based on XDH (Hsa)

Identifier: DOID:9538
Synonyms: Kahler disease; multiple myelomas; myeloma; myelomatosis; plasma cell myeloma; plasma cell myelomas
Parent terms: is a lymphoproliferative syndrome; is a myeloid neoplasm; is a vascular hemostatic disease; is a plasma cell neoplasm; is a Paraproteinemias
Child terms with annotated genes: plasma cell leukemia (1)
